WP_MONOAMINE_TRANSPORT_AND_REGULATION
Homo sapiens, MSigDB 2026.2.Hs, WikiPathways

Monoamine transport and regulation

Exact source: WP727

Members (32):
- ITGB3 (integrin subunit beta 3)
- TNFRSF11B (TNF receptor superfamily member 11b)
- HRH3 (histamine receptor H3)
- ACHE (acetylcholinesterase (Yt blood group))
- NOS1 (nitric oxide synthase 1)
- SLC6A3 (solute carrier family 6 member 3)
- SLC5A7 (solute carrier family 5 member 7)
- STX1A (syntaxin 1A)
- DBH (dopamine beta-hydroxylase)
- SLC6A4 (solute carrier family 6 member 4)
- IL1B (interleukin 1 beta)
- MAPK14 (mitogen-activated protein kinase 14)
- SYN1 (synapsin I)
- AMPH (amphiphysin)
- PPP2CB (protein phosphatase 2 catalytic subunit beta)
- AGT (angiotensinogen)
- RBL2 (RB transcriptional corepressor like 2)
- TPH2 (tryptophan hydroxylase 2)
- FBXO32 (F-box protein 32)
- ADORA2A (adenosine A2a receptor)
- CDC25C (cell division cycle 25C)
- SCAMP2 (secretory carrier membrane protein 2)
- UNC13B (unc-13 homolog B)
- IL1R1 (interleukin 1 receptor type 1)
- TSC2 (TSC complex subunit 2)
- NECTIN2 (nectin cell adhesion molecule 2)
- TDO2 (tryptophan 2,3-dioxygenase)
- TNF (tumor necrosis factor)
- SLC6A2 (solute carrier family 6 member 2)
- TGFB1I1 (transforming growth factor beta 1 induced transcript 1)
- TH (tyrosine hydroxylase)
- SLC6A1 (solute carrier family 6 member 1)
